Organism: Sus scrofa
Source: Gene Ontology annotations
Aspect: biological process
Evidence codes: IEA electronic annotation; ISS sequence or structural similarity

Genes annotated directly (1):
- SLC39A7 (solute carrier family 39 member 7): involved in, IEA; ISS

Further genes annotated to more specific terms (21):
- ACLY (ATP citrate lyase)
- EGLN3 (egl-9 family hypoxia inducible factor 3)
- GPX4 (glutathione peroxidase 4)
- SC5D (sterol-C5-desaturase)
- SQSTM1 (sequestosome 1)
- DHCR7 (7-dehydrocholesterol reductase)
- HMOX1 (heme oxygenase 1)
- SMURF2 (SMAD specific E3 ubiquitin protein ligase 2)
- LOC100739163 (glutathione S-transferase P-like)
- KCTD10 (potassium channel tetramerization domain containing 10)
- LAMP2 (lysosomal associated membrane protein 2)
- KAT2B (lysine acetyltransferase 2B)
- ACSL4 (acyl-CoA synthetase long chain family member 4)
- NFE2L2 (NFE2 like bZIP transcription factor 2)
- TMEM164 (transmembrane protein 164)
- FOXA2 (forkhead box A2)
- USP18 (ubiquitin specific peptidase 18)
- AIFM2 (AIF family member 2)
- HDAC3 (histone deacetylase 3)
- HSPA8 (heat shock protein family A (Hsp70) member 8)
- FTH1 (ferritin heavy chain 1)

GO term: regulation of ferroptosis
Any process that modulates the frequency, rate or extent of ferroptosis.
Identifier: GO:0110075
Parent terms: is a regulation of programmed cell death
Regulates: regulates ferroptosis
Child terms with annotated genes: negative regulation of ferroptosis (13); positive regulation of ferroptosis (8)
